SMYD3 (SET and MYND domain containing 3)
Homo sapiens, ChEA3 tissue library, circulatory

Content: genes co-expressed with the factor in samples of this tissue

Co-expressed genes (300):
GRIA3, ENPP7P1, AC127070.1, PTGFR, RTL1, NTN3, HSD3B7, MME, PAMR1, TAS1R3, KRT8P46, PDZRN3, AIG1, RIMKLBP2, RP11-439M15.1, TWIST1, LAMA1, DNM1P47, AQP11, FRRS1, PRNP, ENPP7P12, CTD-2547E10.3, RP11-395C17.1, RP11-231C18.3,
QRSL1P2, YBX1P7, TOPORSLP, ROR2, PJA1, USP17L11, OR13E1P, CARS2, PELI3, RP11-403I13.4, RP11-1236K1.8, SCN2A, SPTBN4, RIMBP3, SBSN, AC005086.3, PTK7, RXFP4, GPR79P, TNNC2, PRICKLE2, MANBA, TRIM2, RP11-465I4.3, CH17-39B16.2,
DYNC2H1, PDXK, CTSK, AC006195.2, OR2A1, PHB1P21, RP11-379P1.4, EML2, PMS2P3, LGR6, TPST1, ELOA3BP, CYP19A1, RP11-458D21.5, RP11-170N16.2, LSM1P1, DSE, NSMCE1, AC007312.3, PNMA8B, KCND2, AC092718.1, RP11-293K19.1, PCGF1, HAO2,
PPL, PANX1, DZIP1L, AC009237.8, CLEC2A, BRINP1, NOTCH2, RP3-354N19.1, WIPI1, VPS50, FLYWCH1P1, CA12, OR1N1, RP11-506H20.2, TIGD6, FAT1, FAT3, E2F3P2, ARMC9, KCNMA1, CCN5, AOX1, ADH5, RP11-756P10.7, BOD1P1,
TBX15, HS3ST3A1, RP11-152F13.10, TLN2, RP11-486G15.1, AP000457.2, TXNDC15, VPS16, RP13-39P12.2, RP11-228G3.1, SNX29P1, CTB-159G17.4, RP11-757O6.7, AC003989.4, SLC9A7, PLXNA1, RPTN, ZDHHC7, SLC7A5P2, PRKG2, AC090625.1, DPP4, SIL1, SERPINB7, MMP27,
PLIN3, FAM90A6P, RP11-432M8.12, SERGEF, ANKMY2, PRKAG3, THBS2, CLTCL1, KLF8P1, SPATA20P1, IFT140, RP11-824M15.3, IRX1, OR10G5P, PTPRS, KCNK15, PCDH18, AKR1E2, ERGIC3, MCHR1, P4HA1, TTC7A, AC090094.1, NEO1, COL6A3,
ALDH8A1, GPC6, AC012362.3, HLCS, STAT2, RP11-98J23.2, RP11-702M1.2, SARDH, OR13F1, PTPRN, AC004945.1, PARG, IFT70A, THUMPD3P1, RP11-476I15.5, IL7, DCTN1, DPYD, KLHL36, TK2, EARS2, TBL2, RP11-467J12.3, IFNWP19, MIB2,
CTSL, PTPRU, IFT172, RP13-619I2.2, OR6L2P, RP11-616K22.1, OR5H7P, TTLL1, RP11-507K12.1, ACTG1P18, C3orf18, TP63, THG1L, SATB2, TMX2P1, FAM106DP, SOD2P1, URI1, TENM4, ALDH3B1, SLC39A11, AP004289.1, AC103563.7, OR2M1P, NBL1,
RP3-455E7.1, RP11-1H15.1, TRIM32, RNH1, RP11-408E5.6, ABCB6, GRPEL2P1, MID1IP1, CTD-2110K23.1, ADGRB2, ZBTB7C, ANTXR2, IMP3, ZSWIM1, ARSI, RP11-491H9.3, SP9, XYLT2, RP11-809N8.6, PELO, ACTG1P10, MTCL3, UBE2Q2P4Y, UBE2Q2P5Y, HOXD13,
AC130360.8, NR0B1, LOXL4, RNF20, SHC3, SCG2, SNX25, EIF3KP1, SLC22A3, IGSF8, ZNF491, DHRS7, RAB27B, CH17-472G23.1, ZNF324B, ARHGEF25, SLC39A6, MEIS3, PLEKHG6, AC023908.1, ZSCAN20, YTHDF1P1, XYLT1, SOX1, OR13C4,
FKBP9, METRNL, LMAN2, SERPINB3, ENPP7P4, RP11-307N16.6, PAPPA2, RP11-822E23.4, EEPD1, FBXO8, SNX29, OSBPL2, OR2B7P, CDON, OR1H1P, SDHAP1, RP11-81B10.2, RBMX2P1, SCG5, ANKRD27, SEMA3C, SNAI3, YPEL4, AL109923.1, CNIH3,
RP11-296O14.2, TUSC3, ABCA1, POR, IGF2R, P4HA2, COL3A1, RP11-644F5.12, KNDC1, PYROXD2, RP11-113A11.3, MOCOS, ST6GALNAC5, LRP1, ATP8B2, BBS9, SLC66A3, ZNF877P, MEIS3P1, RP11-762B21.5, STON2, IARS1, HTR7, CHI3L1, KLHL22
